pleural tuberculosis
Saccharomyces cerevisiae S288C, Alliance of Genome Resources disease annotations

An extrapulmonary tuberculosis that results in lymphocyte-predominant exudative pleural effusion, located in pleura. This results from an allergic response to tuberculoprotein causing the permeabiltity of the pleural vasculature to alter leading to a sub-pleural caseous focus rupture into the pleural sac.

Identifier: DOID:106
Synonyms: Pearly disease; pleural tuberculoses; tuberculosis of pleura; tuberculous pleurisy; tuberculous pleurisy in primary progressive tuberculosis; tuberculous pleuritis
Parent terms: is a extrapulmonary tuberculosis; is a allergic disease; is a pleural disease; is a Respiratory Tract Infections
Evidence codes: IEA electronic annotation

Associated genes (1):
- AAH1 (adenine deaminase): marker via orthology, IEA based on ADA (Hsa)
